Organism: Caenorhabditis elegans
Source: Gene Ontology annotations
Aspect: biological process
Evidence codes: IBA biological aspect of ancestor

Genes annotated directly (1):
- wnk-1 (Serine/threonine-protein kinase WNK): involved in, IBA

GO term: negative regulation of sodium ion transport
Any process that decreases the frequency, rate or extent of the directed movement of sodium ions (Na+) into, out of or within a cell, or between cells, by means of some agent such as a transporter or pore.
Identifier: GO:0010766
Parent terms: is a regulation of sodium ion transport; is a negative regulation of monoatomic ion transport
Regulates: negatively regulates sodium ion transport
